Disease: Noonan syndrome 13
Species: Homo sapiens
Database: GenCC gene-disease validity submissions
Identifier: MONDO:0033669

Genes (1):
- MAPK1 (mitogen-activated protein kinase 1): strong (autosomal dominant, Labcorp Genetics (formerly Invitae)) PMID:27004400 PMID:27513193; moderate (autosomal dominant, G2P) PMID:32721402
